Relations of Homo sapiens ERV3-1 in curated interaction databases, through Pathway Commons

ERV3-1 interacts with HECW2 (BioGRID) [PMID 24163370]; HNRNPL (BioGRID) [PMID 28611215]; PRKN (BioGRID) [PMID 35256949]; TRAF3IP1 (IntAct) [PMID 31413325].